Disease: syndromic microphthalmia 9
Species: Danio rerio
Database: Alliance of Genome Resources disease annotations
Description: A syndromic microphthalmia characterized by bilateral clinical anophthalmia, pulmonary hypoplasia or aplasia, cardiac malformations, and diaphragmatic defects that has material basis in homozygous or compound heterozygous mutation in the STRA6 gene on chromosome 15q24.1.
Identifier: DOID:0111807
Synonyms: anophthalmia/microphthalmia and pulmonary hypoplasia; anophthalmia-pulmonary hypoplasia syndrome; Anophthalmia with Pulmonary Hypoplasia; clinical anophthalmia mild facial dysmorphism lung heart and diaphragm malformations; clinical anophthalmia with mild facial dysmorphism and variable malformations of the lung, heart, and diaphragm; ISOLATED ANOPHTHALMIA-MICROPHTHALMIA SYNDROME
Parent terms: is a autosomal recessive disease; is a syndromic microphthalmia; is a lung disease; is a Anophthalmia
Evidence codes: IEA electronic annotation; TAS traceable author statement

Associated genes (1):
- stra6 (signaling receptor and transporter of retinol STRA6): implicated via orthology, IEA based on STRA6 (Hsa) | implicated, TAS PMID:18316031
